Organism: Bos taurus
Source: Gene Ontology annotations
Aspect: cellular component
Further genes annotated only to more specific terms: 551
Evidence codes: EXP inferred from experiment; IBA biological aspect of ancestor; IDA direct assay; IEA electronic annotation; ISS sequence or structural similarity

Genes annotated directly (17):
- TMEM70 (transmembrane protein 70): is active in, IBA | located in, ISS
- TMEM14A (transmembrane protein 14A): is active in, IBA | located in, ISS; IEA
- ALPL (alkaline phosphatase, biomineralization associated): is active in, ISS | located in, ISS; IEA
- RNF144B (ring finger protein 144B): is active in, IBA | located in, IEA; ISS
- PLN (phospholamban): located in, EXP PMID:17060615; IEA
- NDUFAB1 (NADH:ubiquinone oxidoreductase subunit AB1): located in, IDA PMID:16109413; IEA
- IFI27L2 (interferon, alpha-inducible protein 27-like 2): is active in, IBA | located in, ISS; IEA
- TMEM14C (transmembrane protein 14C): is active in, IBA | located in, IEA
- DARS2: located in, IEA; ISS
- ATG9A (autophagy related 9A): located in, IEA; ISS
- CYTB (cytochrome b): located in, IDA PMID:1327781; IDA PMID:19733142
- SLC25A4 (solute carrier family 25 member 4): located in, IDA PMID:14603310
- COX2 (cytochrome c oxidase subunit II): is active in, IBA | located in, IEA
- SELENON (selenoprotein N): is active in, IEA
- AIFM2 (AIF family member 2): is active in, IBA | located in, ISS; IEA
- ABCG2 (ATP binding cassette subfamily G member 2): located in, IEA; ISS
- PGAM5: is active in, IEA

Genes annotated directly: is active in, IBA (12):
A0A3Q1LGX7, COX7A1, COX7A2, COX7A2L, E1B7M3, IFI6, ISG12(B), LOC132343906, LOC132346172, LOC523756, SDHB, SLC25A28

Genes annotated directly: located in, IEA (103):
- TRAF3IP3 (TRAF3 interacting protein 3)
- KIF28 (kinesin family member 28)
- PNPLA8 (patatin like phospholipase domain containing 8)
- KMO (kynurenine 3-monooxygenase)
- TIMM21
- LOC101907436 (HIG1 domain family member 1A, mitochondrial-like)
- RNF185 (ring finger protein 185)
- ABCB10 (ATP binding cassette subfamily B member 10)
- MAP1LC3B (microtubule associated protein 1 light chain 3 beta)
- ATP5MC2
- SLC25A27 (solute carrier family 25 member 27)
- MCUR1
- NDUFB6 (NADH:ubiquinone oxidoreductase subunit B6)
- HIGD1A (HIG1 hypoxia inducible domain family member 1A)
- CCDC90B (coiled-coil domain containing 90B)
- A0ABI0NL28
- LOC101904447 (HIG1 domain family member 1A, mitochondrial-like)
- BCL2L2 (BCL2 like 2)
- SLC30A9 (solute carrier family 30 member 9)
- TMEM126B (transmembrane protein 126B)
- CARD19 (caspase recruitment domain family member 19)
- VRK2 (VRK serine/threonine kinase 2)
- COQ10B (coenzyme Q10B)
- LRRK2 (leucine rich repeat kinase 2)
- RHBDD1 (rhomboid domain containing 1)
- ATXN3 (ataxin 3)
- SMPD5 (sphingomyelin phosphodiesterase 5)
- EXD2 (exonuclease 3'-5' domain containing 2)
- ZDHHC8 (zinc finger DHHC-type palmitoyltransferase 8)
- BNIP3 (BCL2 interacting protein 3)
- YME1L1 (YME1 like 1 ATPase)
- SLC25A44 (solute carrier family 25 member 44)
- ATP5MK
- LOC101906916 (ATP synthase F(0) complex subunit C2, mitochondrial-like)
- SFXN4 (sideroflexin 4)
- TSPO (translocator protein)
- SLC22A4 (solute carrier family 22 member 4)
- A0AAF6Z046
- NDUFA9 (NADH:ubiquinone oxidoreductase subunit A9)
- COX1 (cytochrome c oxidase subunit I)
- A0ABI0NZB8
- SFXN5 (sideroflexin 5)
- UBIAD1 (UbiA prenyltransferase domain containing 1)
- RNF5 (ring finger protein 5)
- COX3 (cytochrome c oxidase subunit III)
- LOC509034 (heme transporter FLVCR2)
- HSD3B1 (hydroxy-delta-5-steroid dehydrogenase, 3 beta- and steroid delta-isomerase 1)
- ATPSCKMT (ATP synthase c subunit lysine N-methyltransferase)
- TOMM40
- RAB11FIP5 (RAB11 family interacting protein 5)
- COX5B (cytochrome c oxidase subunit 5B)
- ATP5MC1
- COX16 (cytochrome c oxidase assembly factor COX16)
- GPER1 (G protein-coupled estrogen receptor 1)
- ATP5MC3
- LOC788501 (HIG1 domain family member 1A, mitochondrial-like)
- A0AAA9TA81
- VPS13A (vacuolar protein sorting 13 homolog A)
- STARD13 (StAR related lipid transfer domain containing 13)
- FKBP8 (FKBP prolyl isomerase 8)
- ACAD10 (acyl-CoA dehydrogenase family member 10)
- A0A3Q1LRT3
- HIGD1B (HIG1 hypoxia inducible domain family member 1B)
- SLC22A3 (solute carrier family 22 member 3)
- GPAM
- BECN1 (beclin 1)
- VDAC2 (voltage dependent anion channel 2)
- VAT1 (vesicle amine transport 1)
- COQ10A (coenzyme Q10A)
- COX10 (cytochrome c oxidase assembly factor heme A:farnesyltransferase COX10)
- COX4I2 (cytochrome c oxidase subunit 4I2)
- SLC25A1 (solute carrier family 25 member 1)
- PPOX (protoporphyrinogen oxidase)
- HIGD1C (HIG1 hypoxia inducible domain family member 1C)
- LOC786015 (HIG1 hypoxia inducible domain family, member 1A- like)
- UCP2 (uncoupling protein 2)
- PEMT (phosphatidylethanolamine N-methyltransferase)
- ASPNAT (aspartate N-acetyltransferase)
- IKBKE (inhibitor of nuclear factor kappa B kinase subunit epsilon)
- A0ABI0NMT7
- PRKCA (protein kinase C alpha)
- ATP5MG
- GSDMD (gasdermin D)
- GRAMD4 (GRAM domain containing 4)
- A0AAA9S5Y6
- ABCB7 (ATP binding cassette subfamily B member 7)
- HTRA2 (HtrA serine peptidase 2)
- SLC9B2 (solute carrier family 9 member B2)
- ABCB8 (ATP binding cassette subfamily B member 8)
- NDUFAF4 (NADH:ubiquinone oxidoreductase complex assembly factor 4)
- HIGD2A (HIG1 hypoxia inducible domain family member 2A)
- A0A3Q1MR62
- SERAC1 (serine active site containing 1)
- NRP1 (neuropilin 1)
- LOC101902290 (HIG1 domain family member 1A, mitochondrial-like)
- TOMM70
- BAK1 (BCL2 antagonist/killer 1)
- SFXN2 (sideroflexin 2)
- ACADVL (acyl-CoA dehydrogenase very long chain)
- ATCAY (ATCAY kinesin light chain interacting caytaxin)
- SLMAP (sarcolemma associated protein)
- ATP8 (ATP synthase F0 subunit 8)
- UQCRFS1 (ubiquinol-cytochrome c reductase, Rieske iron-sulfur polypeptide 1)

Genes annotated directly: located in, ISS; IEA (21):
CLU, FAM162A, COQ8A, SLC25A19, RAB7A, SLC25A48, SFXN3, TMX1, NGRN, ABHD6, OMA1, SLC29A3, STX17, C18H19orf12, RARS2, TMEM135, TMX2, DEGS1, SORD, ATP5MJ, TMCO1

Genes annotated directly: located in, ISS (5):
- MICU1
- NDUFA2 (NADH:ubiquinone oxidoreductase subunit A2)
- NDUFS3 (NADH:ubiquinone oxidoreductase core subunit S3)
- OXA1L
- SLC25A33 (solute carrier family 25 member 33)

GO term: mitochondrial membrane
Either of the lipid bilayers that surround the mitochondrion and form the mitochondrial envelope.
Identifier: GO:0031966
Parent terms: is a organelle membrane; part of mitochondrial envelope
Child terms with annotated genes: mitochondrial outer membrane (160); mitochondrial inner membrane (473)
